Organism: Homo sapiens
Source: Harmonizome dataset GO Cellular Component Annotations 2015
Set type: cellular component

Genes (8):
FGB, SERPINF2, THBS1, FGA, FN1, FGG, FGL2, FGL1

Gene set: fibrinogen complex
A highly soluble, elongated protein complex found in blood plasma and involved in clot formation. It is converted into fibrin monomer by the action of thrombin. In the mouse, fibrinogen is a hexamer, 46 nm long and 9 nm maximal diameter, containing two sets of nonidentical chains (alpha, beta, and gamma) linked together by disulfide bonds. (Gene Ontology, GO_0005577)
Link: http://amigo.geneontology.org/amigo/term/GO:0005577
